Organism: Caenorhabditis elegans
Source: WormEnrichr library Coexpression Predicted GO Molecular Function 2018
Set type: genes predicted for the term from their co-expression with genes already linked to it

Genes (120):
- abch-1 (ABC transporter domain-containing protein)
- cogc-2 (Conserved oligomeric Golgi complex subunit 2)
- F59A6.4 (Protein kinase domain-containing protein)
- skih-2 (Helicase SKI2W)
- acl-6 (Phospholipid/glycerol acyltransferase domain-containing protein;putative glycerol-3-phosphate acyltransferase, mitochondrial)
- F23C8.8 (Protein kinase domain-containing protein)
- T10F2.2 (Mitochondrial ornithine transporter 1)
- C30F12.2 (ATPase N2B)
- sqv-2 (Beta-1,3-galactosyltransferase sqv-2)
- haf-6 (ABC transporter ATP-binding protein;Mitochondrial potassium channel ATP-binding subunit)
- nmrk-1 (Molybdopterin synthase catalytic subunit)
- dyf-18 (Protein kinase domain-containing protein)
- acl-11 (Phospholipid/glycerol acyltransferase domain-containing protein)
- kdin-1 (KAP NTPase domain-containing protein)
- mig-17 (Metalloprotease mig-17)
- fdps-1 (Farnesyl pyrophosphate synthase)
- gmps-1 (putative GMP synthase)
- bus-17 (Hexosyltransferase)
- vps-51 (Vacuolar protein sorting-associated protein 51 homolog)
- nhr-23 (Nuclear hormone receptor family member nhr-23)
- dhhc-12 (Palmitoyltransferase)
- gpap-1 (Putative inositol monophosphatase 3)
- erfa-3 (GTP-eEF1A C-terminal domain-containing protein;Tr-type G domain-containing protein)
- pgap-1 (GPI inositol-deacylase)
- clhm-1 (Calcium homeostasis modulator protein)
- C17G10.1 (uS12 prolyl 3-hydroxylase)
- fars-1 (phenylalanine--tRNA ligase)
- qns-1 (Glutamine-dependent NAD(+) synthetase;NAD/GMP synthase domain-containing protein)
- sqv-7 (UDP-sugar transporter sqv-7)
- imp-2 (Intramembrane protease 2)
- H20J04.9 (Methyltransferase domain-containing protein)
- iars-2 (isoleucine--tRNA ligase)
- mig-23 (Nucleoside-diphosphatase mig-23)
- gop-1 (Protein CLEC16A homolog)
- eif-2A (Eukaryotic translation initiation factor 2A)
- xpo-3 (Exportin-T)
- nstp-3 (UDP-galactose transporter)
- uba-5 (Ubiquitin-like modifier-activating enzyme 5)
- nol-9 (Polynucleotide 5'-hydroxyl-kinase nol-9)
- tbc-3 (Rab-GAP TBC domain-containing protein)
- hda-11 (Histone deacetylase 11)
- fog-3 (Anti-proliferative protein domain-containing protein)
- rrf-3 (RNA-directed RNA polymerase)
- lgc-20 (Neurotransmitter-gated ion-channel ligand-binding domain-containing protein)
- algn-9 (Alpha-1,2-mannosyltransferase algn-9)
- skpt-1 (F-box domain-containing protein)
- mogs-1 (Mannosyl-oligosaccharide glucosidase)
- sec-23 (Protein transport protein SEC23)
- pas-4 (Proteasome subunit alpha type-7)
- C47E12.2 (ADP/ATP translocase)
- cogc-3 (Conserved oligomeric Golgi complex subunit 3;Conserved oligomeric Golgi complex subunit 3 C-terminal domain-containing protein)
- cdc-48.2 (Transitional endoplasmic reticulum ATPase homolog 2)
- dhhc-6 (Palmitoyltransferase)
- rpt-1 (26S proteasome regulatory subunit 7)
- spe-6 (Serine/threonine-protein kinase spe-6)
- sec-61.A (Translocon Sec61/SecY plug domain-containing protein)
- rpoa-2 (DNA-directed RNA polymerase I subunit RPA2 homolog)
- rpn-1 (26S proteasome non-ATPase regulatory subunit 2)
- fer-1 (C2 domain-containing protein;Sperm vesicle fusion protein fer-1)
- lgc-27 (Neurotransmitter-gated ion-channel ligand-binding domain-containing protein)
- fars-3 (Phenylalanine--tRNA ligase beta subunit)
- ugt-59 (glucuronosyltransferase)
- C56A3.8 (Phosphatidylinositol 4-kinase type 2)
- R05G6.5 (Uroporphyrinogen-III synthase)
- cgt-3 (Ceramide glucosyltransferase 3)
- erfa-1 (Eukaryotic peptide chain release factor subunit 1)
- vps-25 (Vacuolar protein-sorting-associated protein 25)
- T12C9.7 (CYCLIN domain-containing protein;Cyclin-like domain-containing protein)
- spe-41 (Transient receptor ion channel domain-containing protein)
- F23H11.2 (TATA box-binding protein-associated factor RNA polymerase I subunit B)
- vars-1 (valine--tRNA ligase)
- ant-1.4 (ADP/ATP translocase)
- coq-8 (Atypical kinase coq-8, mitochondrial)
- sdha-2 (Succinate dehydrogenase)
- R07B7.9 (Lipase_GDSL domain-containing protein)
- Y71F9AR.2 (small monomeric GTPase)
- pas-2 (Proteasome subunit alpha type-2)
- prmt-5 (Protein arginine N-methyltransferase 5)
- erl-1 (Erlin)
- cpb-1 (Cytoplasmic polyadenylation element-binding protein 1)
- him-3 (HORMA domain-containing protein)
- natb-1 (N-alpha-acetyltransferase 20)
- uba-1 (E1 ubiquitin-activating enzyme)
- clp-3 (Calpain catalytic domain-containing protein)
- fbxl-3 (Putative RNA-binding protein EEED8.10)
- fax-1 (Nuclear hormone receptor family member fax-1)
- tufm-2 (protein-synthesizing GTPase)
- app-1 (Xaa-Pro aminopeptidase app-1)
- haf-3 (ABC transmembrane type-1 domain-containing protein)
- spe-44 (Transcription regulator spe-44)
- cblc-1 (MMACHC-like protein)
- fce-1 (CAAX prenyl protease 1 homolog)
- pbs-3 (Proteasome subunit beta type-3)
- mtm-1 (Phosphatidylinositol-3,5-bisphosphate 3-phosphatase mtm-1)
- F52C6.3 (Ubiquitin-like domain-containing protein)
- lpd-8
- Y38C1AB.1 (N-acetylgalactosaminide beta-1,3-galactosyltransferase)
- wht-6 (ABC transporter domain-containing protein)
- K12D12.5 (RNase H domain-containing protein)
- wago-1 (Argonaute protein wago-1)
- ggtb-1 (putative geranylgeranyl transferase type-2 subunit beta)
- C55C3.8 (Protein kinase domain-containing protein)
- mppb-1 (Mitochondrial-processing peptidase subunit beta)
- cra-1 (N-terminal acetyltransferase B complex subunit NAA25 homolog)
- W09D10.5 (N-acetylgalactosaminide beta-1,3-galactosyltransferase)
- ntp-1 (Nucleoside-triphosphatase ntp-1)
- hyl-1 (Ceramide synthase hyl-1;TLC domain-containing protein)
- mtg-1 (CP-type G domain-containing protein;Mitochondrial GTPase 1)
- dhhc-7 (Palmitoyltransferase)
- bre-1 (GDP-mannose 4,6 dehydratase 1)
- ZK507.1 (Putative serine/threonine-protein kinase ZK507.1)
- nhx-9 (putative Na(+)/H(+) antiporter nhx-9)
- sphk-1 (Sphingosine kinase 1)
- Y54E10A.11 (E3 ubiquitin-protein ligase listerin)
- Y73B6BL.29 (tRNA pseudouridine synthase)
- gly-3 (Polypeptide N-acetylgalactosaminyltransferase 3)
- ZK973.1 (S1 motif domain-containing protein)
- galt-1 (Beta-1,4-galactosyltransferase galt-1)
- golg-5 (Golgin-84)
- T09F5.1 (Hexosyltransferase)

Gene set: adenine nucleotide transmembrane transporter activity (GO:0000295)
